PMC8120133-supplementarytables ddab063.xlsx-Table S2-Table S2 Differentially Expressed Genes In DUX4-fl And DUX4-s DUX4
Homo sapiens, Enrichr library Rummagene transcription factors

Study: PMC8120133
Set type: gene sets mined from supplementary tables of open-access papers
Resource: https://rummagene.com/

Genes (61):
- ALPG (alkaline phosphatase, germ cell)
- ALPI (alkaline phosphatase, intestinal)
- ALPP (alkaline phosphatase, placental)
- CA2 (carbonic anhydrase 2)
- CCDC30 (coiled-coil domain containing 30)
- CCNA1 (cyclin A1)
- CPHXL (cytoplasmic polyadenylated homeobox like)
- CPHXL2 (cytoplasmic polyadenylated homeobox like 2)
- DPPA3 (developmental pluripotency associated 3)
- DUXB (double homeobox B)
- FRG2 (FSHD region gene 2)
- FRG2B (FSHD region gene 2 family member B)
- FRG2C (FSHD region gene 2 family member C)
- HBA1 (hemoglobin subunit alpha 1)
- HBA2 (hemoglobin subunit alpha 2)
- HSPA1A (heat shock protein family A (Hsp70) member 1A)
- KHDC1 (KH domain containing 1)
- KHDC1L (KH domain containing 1 like)
- KLF17 (KLF transcription factor 17)
- KLF18 (KLF transcription factor 18)
- MBD3L2 (methyl-CpG binding domain protein 3 like 2)
- MBD3L2B (methyl-CpG binding domain protein 3 like 2B)
- MBD3L3 (methyl-CpG binding domain protein 3 like 3)
- MBD3L4 (methyl-CpG binding domain protein 3 like 4)
- MBD3L5 (methyl-CpG binding domain protein 3 like 5)
- MGAT4C (MGAT4 family member C)
- NEUROG2 (neurogenin 2)
- NLRP4 (NLR family pyrin domain containing 4)
- PTP4A1 (protein tyrosine phosphatase 4A1)
- RFPL1 (ret finger protein like 1)
- RFPL2 (ret finger protein like 2)
- RFPL3 (ret finger protein like 3)
- RFPL4A (ret finger protein like 4A)
- RFPL4AL1 (ret finger protein like 4A like 1)
- RFPL4B (ret finger protein like 4B)
- SLC34A2 (solute carrier family 34 member 2)
- SPINK1 (serine peptidase inhibitor Kazal type 1)
- TRIM43 (tripartite motif containing 43)
- TRIM43B (tripartite motif containing 43B)
- TRIM49 (tripartite motif containing 49)
- TRIM49B (tripartite motif containing 49B)
- TRIM49C (tripartite motif containing 49C)
- TRIM49D1 (tripartite motif containing 49D1)
- TRIM49D2 (tripartite motif containing 49D2)
- TRIM51 (tripartite motif-containing 51)
- TRIM51G (tripartite motif-containing 51G)
- TRIM64 (tripartite motif containing 64)
- TRIM64B (tripartite motif containing 64B)
- TRIM64C (tripartite motif containing 64C)
- TRIM77 (tripartite motif containing 77)
- USP29 (ubiquitin specific peptidase 29)
- ZNF486 (zinc finger protein 486)
- ZNF506 (zinc finger protein 506)
- ZNF679 (zinc finger protein 679)
- ZNF722 (zinc finger protein 722)
- ZNF735 (zinc finger protein 735)
- ZSCAN4 (zinc finger and SCAN domain containing 4)
- ZSCAN5A (zinc finger and SCAN domain containing 5A)
- ZSCAN5B (zinc finger and SCAN domain containing 5B)
- ZSCAN5C (zinc finger and SCAN domain containing 5C)
- ZSCAN5DP (zinc finger and SCAN domain containing 5D pseudogene)
